Gene list: Jones syndrome
Species: Homo sapiens
Database: Enrichr library Rare Diseases AutoRIF ARCHS4 Predictions
Set type: genes associated with a disease
Resource: https://amp.pharm.mssm.edu/geneshot/

Genes (200):
ABL1, ADAMTS7, ADGRL2, AGPAT4, ARHGEF17, ARHGEF40, ARID3B, ARVCF, B4GALNT4, BCL9, BOC, BTBD2, CACHD1, CACNG7, CARHSP1, CBX1, CBX2, CCDC34, CCDC8, CD276, CDH2, CDH24, CDON, CECR2, CENPV,
CHD7, CKAP4, CLDN6, CNTFR, COL11A1, COL26A1, COL2A1, COL4A5, COL4A6, COL5A1, COL6A1, CPXM1, CRB2, CTB-50L17.10, CTBP2, CTC-455F18.3, DBN1, DCHS1, DENND1A, EFNB1, EFNB2, EFS, EHMT2, EMILIN1, EPHB2,
EXTL3, FADS2, FBN3, FBXL7, FGD1, FGFBP3, FGFR1, FIGNL2, FKBP10, FOXG1, FSCN1, FSTL1, FZD2, FZD3, FZD7, FZD8, GAS1, GPC4, GPC6, GPR173, GPR176, GPSM1, HES3, HIP1, HMGA2,
HNRNPA0, HNRNPA1, IGDCC3, IGDCC4, IGF2BP1, IGF2BP2, IGF2BP3, IGFBP2, IGKV3D-15, IGLON5, IL17RD, ILF3, ISYNA1, JAM3, KHDRBS1, KIF7, KIRREL1, LIN28A, LLGL1, LOC102724560, LOXL1, LRRN1, MACROH2A2, MARCKSL1, MDK,
MEGF10, MEGF8, MEST, MEX3A, MEX3D, MFAP2, MFGE8, MID1, MLLT1, MRC2, MYH10, NAV2, NEO1, NES, NFATC4, NINL, NLGN2, NME4, NONO, NOTCH3, NT5DC2, NXN, NYNRIN, P3H3, PAMR1,
PATZ1, PCDH18, PHC1, PLEKHG4B, POU3F3, PRRC2B, PRTG, PTK7, PTMS, PTPRS, PXDN, RBM15B, RCOR2, SALL1, SALL2, SALL3, SCARF2, SDK2, SELENON, SEMA6A, SEPHS1, SEPTIN11, SERPINH1, SFRP1, SFRP2,
SH3PXD2B, SIX5, SKIDA1, SLC7A3, SLIT2, SMARCC1, SMARCD1, SMO, SOX1, SOX12, SOX2, SOX21, SOX3, SP8, SPINDOC, STRN4, SYNGAP1, TBC1D16, TCF3, TCF7L1, TEAD2, TENM3, TENM4, TIMELESS, TLE1,
TMEM98, TPBG, TRIL, TRIM24, TRIM28, TRIM71, TSPAN11, TSPAN18, TTYH3, VANGL2, VRTN, WASF3, WSCD1, ZBTB12, ZFHX4, ZFTA, ZIC5, ZMYM3, ZNF219, ZNF423, ZNF462, ZNF516, ZNF532, ZNF618, ZSCAN10
